Organism: Homo sapiens
Source: Human Reference Atlas ASCT+B tables
Organ: urinary bladder

Gene markers (3):
- DKK1 (dickkopf Wnt signaling pathway inhibitor 1)
- KRT5 (keratin 5)
- S100A2 (S100 calcium binding protein A2)

Cell type: basal cell of bladder urothelium, urinary bladder
Located in: urinary bladder urothelium
